Organism: Mus musculus
Source: Gene Ontology annotations
Aspect: biological process
Evidence codes: IBA biological aspect of ancestor; IDA direct assay; IEA electronic annotation; ISO sequence orthology

Genes annotated directly (6):
- Grk2 (G protein-coupled receptor kinase 2): involved in, IEA; ISO
- Grk5 (G protein-coupled receptor kinase 5): involved in, IEA; ISO
- Tac1 (tachykinin 1): involved in, IEA; IBA; ISO
- Tac2 (tachykinin 2): involved in, IEA
- Tac4 (tachykinin 4): acts upstream of or within, IDA PMID:11062498 | involved in, IDA PMID:12716968; IBA; ISO
- Tacr1: involved in, IEA; ISO

Further genes annotated to more specific terms (3):
- Gnaq (guanine nucleotide binding protein, alpha q polypeptide)
- Tacr2
- Tacr3

GO term: tachykinin receptor signaling pathway
A G protein-coupled receptor signaling pathway initiated by tachykinin binding to its receptor on the surface of a target cell, and ending with the regulation of a downstream cellular process. Tachykinin is a short peptide with the terminal sequence (Phe-X-Gly-Leu-Met-NH2).
Identifier: GO:0007217
Synonyms: tachykinin signalling pathway
Parent terms: is a G protein-coupled receptor signaling pathway
Child terms with annotated genes: phospholipase C-activating tachykinin receptor signaling pathway (6)
